Organism: Homo sapiens
Source: miEAA, GO Annotations indirect mature

microRNAs (6):
hsa-miR-4330, hsa-miR-6895-5p, hsa-miR-4756-3p, hsa-miR-617, hsa-miR-3919, hsa-miR-6505-3p

microRNA set: histone H2AR3 methyltransferase activity (GO:0070612)
